perineurial glial sheath
Drosophila melanogaster, Alliance of Genome Resources curated wild-type expression

The outermost cellular layer of the nervous system, probably of mesodermal origin (Hartenstein and Jan, 1992). This layer consists of glial cells, which participate in nutrient uptake and establish a first diffusion barrier (Limmer et al., 2014).

Identifier: FBbt:00007089
Synonyms: apical glial cell; perineural sheath; perineurial sheath
Parent terms: is a portion of tissue; part of perineurium
Child terms with annotated genes: perineurial glial cell (33)

Genes expressed here (1):
- ITP (Ion transport peptide): (pupal stage P5(ii), immunohistochemistry) PMID:18418898; (pharate adult stage, immunohistochemistry) PMID:18418898; 39 more

Further genes annotated to more specific terms (32):
- AdamTS-A (ADAM metallopeptidase with thrombospondin type 1 motif A)
- Ald1 (Aldolase 1)
- apt (apontic)
- Bsg (Basigin)
- CG10444 (uncharacterized protein)
- daw (dawdle)
- Dg (Dystroglycan)
- dlp (dally-like)
- for (foraging)
- gem (gemini)
- how (held out wings)
- hry (hairy)
- Ilp2 (Insulin-like peptide 2)
- ImpL2 (Ecdysone-inducible gene L2)
- Inx2 (Innexin 2)
- lama (lamina ancestor)
- MFS14 (Major Facilitator Superfamily Transporter 14)
- mir-8 (mir-8 stem loop)
- Nrx-IV (Neurexin IV)
- Ntan1 (N-terminal amidohydrolase 1)
- Oatp58Dc (Organic anion transporting polypeptide 58Dc)
- Oda (Ornithine decarboxylase antizyme)
- PyK (Pyruvate kinase)
- sd (scalloped)
- stai (stathmin)
- svp (seven up)
- sws (swiss cheese)
- tou (toutatis)
- Tret1-1 (Trehalose transporter 1-1)
- trx (trithorax)
- Vha55 (Vacuolar H[+]-ATPase 55kD subunit)
- Vmat (Vesicular monoamine transporter)
